# basement membrane

Organism: Drosophila melanogaster
Source: FlyBase phenotype annotations (phenotypic class, or the anatomical structure affected)

Genes whose perturbation gives this phenotype (18):
- Pis (Phosphatidylinositol synthase): Pis<FV4> PMID:24828534; Pis<1> PMID:24828534; Pis<GB73> PMID:24828534; 2 more
- bgm (bubblegum): bgm<1> (adult stage) PMID:26893370
- Mmp1 (Matrix metalloproteinase 1): Mmp1<Q273> (pupal stage) PMID:17301221
- wupA (wings up A): wupA<hdp-2> (ectopic) PMID:16432241
- Sec24CD (Secretory 24CD): Sec24CD<IP> PMID:20520821
- Moe (Moesin): Moe<PL106> PMID:16682173
- tw (twisted): tw<unspecified> PMID:20644630
- Mp (Multiplexin): Mp<f07253> PMID:23454281
- pyd (polychaetoid): pyd<ex147> (embryonic stage 16) PMID:31171632; pyd<CC> (embryonic stage 16) PMID:31171632
- Sec23 (Secretory 23): Sec23<9G> PMID:20520821
- Ndg (Nidogen): Ndg<Δ0.4> (larval stage) PMID:30567930; Ndg<1> (larval stage) PMID:30260959; Ndg<Δ1.4> (larval stage) PMID:30567930; 1 more
- hep (hemipterous): hep<r75> (pupal stage) PMID:17301221
- Mmp2 (Matrix metalloproteinase 2): Mmp2<k00604> (pupal stage) PMID:17301221
- mxc (multi sex combs): mxc<1> (larval stage) PMID:37615261
- trol (terribly reduced optic lobes): trol<JO271.49> (larval stage) PMID:36343860
- l(2)gl (lethal (2) giant larvae): l(2)gl<4> (somatic clone - Minute background) PMID:20374622
- Pxn (Peroxidasin): Pxn<11> PMID:38000777
- hll (heimdall): hll<1> (adult stage) PMID:26893370
